Organism: Danio rerio
Source: Gene Ontology annotations
Aspect: biological process
Evidence codes: IBA biological aspect of ancestor

Genes annotated directly (2):
- adam8b (ADAM metallopeptidase domain 8b): involved in, IBA
- plvapb (plasmalemma vesicle associated protein b): involved in, IBA

Further genes annotated to more specific terms (1):
ripor2

GO term: positive regulation of cellular extravasation
Any process that activates or increases the frequency, rate, or extent of cellular extravasation.
Identifier: GO:0002693
Synonyms: up regulation of cellular extravasation; up-regulation of cellular extravasation; upregulation of cellular extravasation
Parent terms: is a positive regulation of leukocyte migration; is a regulation of cellular extravasation
Regulates: positively regulates cellular extravasation
Child terms with annotated genes: positive regulation of neutrophil extravasation (1)
